impaired learning
Rattus norvegicus, Rat Genome Database, Mammalian Phenotype annotations

impaired ability to aquire lasting change in behavior that is the result of experience

Identifier: MP:0012315
Parent terms: is a abnormal learning/memory/conditioning
Child terms with annotated genes: impaired discrimination learning (1); impaired spatial learning (7); impaired avoidance learning behavior (1)

Genes whose perturbation gives this phenotype (2):
- Shank2 (SH3 and multiple ankyrin repeat domains 2): PMID:29970986
- Ube3a (ubiquitin protein ligase E3A): PMID:32066685

Further genes annotated to more specific terms (9):
Ahr, Cacna1c, Chrna7, Fmr1, Gad1, Galt, Kit, Ngly1, Nrxn1
